Organism: Homo sapiens
Source: Gene Ontology annotations
Aspect: biological process
Evidence codes: IEA electronic annotation

Genes annotated directly (2):
- ALAD (aminolevulinate dehydratase): involved in, IEA
- TSPO (translocator protein): involved in, IEA

Further genes annotated to more specific terms (1):
- MDM2 (MDM2 proto-oncogene)

GO term: response to vitamin B1
Any process that results in a change in state or activity of a cell or an organism (in terms of movement, secretion, enzyme production, gene expression, etc.) as a result of a vitamin B1 stimulus.
Identifier: GO:0010266
Synonyms: response to thiamin; response to thiamine
Parent terms: is a response to vitamin; is a response to alcohol; is a response to nitrogen compound
Child terms with annotated genes: cellular response to vitamin B1 (1)
